# Reflex Epilepsy, Audiogenic

Organism: Homo sapiens
Source: DisGeNET, all sources
Class: Disease or Syndrome

Score below 0.1, mostly text-mined (30):
- RPS19 (ribosomal protein S19)
- FMR1 (fragile X messenger ribonucleoprotein 1)
- MAPK3 (mitogen-activated protein kinase 3)
- BACE2 (beta-secretase 2)
- NUDT11 (nudix hydrolase 11)
- ADGRV1 (adhesion G protein-coupled receptor V1)
- DBA2 (Diamond-Blackfan anemia 2)
- ADCY1 (adenylate cyclase 1)
- JAG1 (jagged canonical Notch ligand 1)
- AHR (aryl hydrocarbon receptor)
- EGR2 (early growth response 2)
- EGR3 (early growth response 3)
- GAD2 (glutamate decarboxylase 2)
- GALR1 (galanin receptor 1)
- HTR2C (5-hydroxytryptamine receptor 2C)
- KCNMA1 (potassium calcium-activated channel subfamily M alpha 1)
- PC (pyruvate carboxylase)
- SELENOP (selenoprotein P)
- SYN1 (synapsin I)
- THBS1 (thrombospondin 1)
- THBS2 (thrombospondin 2)
- CRISP2 (cysteine rich secretory protein 2)
- TRPV1 (transient receptor potential cation channel subfamily V member 1)
- GALR2 (galanin receptor 2)
- AGPAT1 (1-acylglycerol-3-phosphate O-acyltransferase 1)
- SCLY (selenocysteine lyase)
- SLC17A6 (solute carrier family 17 member 6)
- SPZ1 (spermatogenic leucine zipper 1)
- GIPC3 (GIPC PDZ domain containing family member 3)
- PRSS55 (serine protease 55)

UMLS: C0751791
